GO term: galactosylceramide sulfotransferase activity
Species: Sus scrofa
Database: Gene Ontology annotations
Description: Catalysis of the reaction: 3'-phosphoadenosine 5'-phosphosulfate + a galactosylceramide = adenosine 3',5'-bisphosphate + a galactosylceramidesulfate.
Identifier: GO:0001733
Synonyms: cerebroside sulfotransferase activity; galactosylceramide sulphotransferase activity
Parent terms: is a galactose 3-O-sulfotransferase activity
Aspect: molecular function
Evidence codes: IBA biological aspect of ancestor; IEA electronic annotation

Genes annotated directly (4):
- GAL3ST1 (galactose-3-O-sulfotransferase 1): enables, IEA; IBA
- GAL3ST2 (galactose-3-O-sulfotransferase 2): enables, IEA
- GAL3ST3 (galactose-3-O-sulfotransferase 3): enables, IEA
- GAL3ST4 (galactose-3-O-sulfotransferase 4): enables, IEA
